clathrin coat assembly (GO:0048268)
Caenorhabditis elegans, WormEnrichr library GO Biological Process AutoRIF Predicted zscore

Set type: genes predicted for the term from their co-expression with genes already linked to it

Genes (200):
cnk-1, rde-12, mig-39, cdap-2, pygl-1, kin-2, snx-3, pis-1, rab-11.1, fmil-1, pitr-1, nhr-6, nhx-4, copb-1, snx-14, rgs-6, Y54G2A.26, F41H10.3, syg-1, rab-5, C03H5.6, cfi-1, unc-70, copb-2, acly-1,
dip-2, egl-8, ptc-1, tpa-1, rga-9, rpl-18, cct-7, cct-8, Y55B1AR.2, slmp-1, hif-1, dhhc-8, vab-1, laf-1, rle-1, bris-1, glt-4, lip-1, akap-1, dkf-2, npr-10, npp-7, W09D10.4, unc-33, gbb-1,
bath-40, nhl-2, H10E21.5, gbf-1, plx-1, atx-2, cdh-1, dbn-1, mfsd-6, unc-116, Y53F4B.18, lst-6, adm-2, tfg-1, lev-10, azin-1, unc-26, eat-17, nrsn-1, tsct-2, Y17G7B.21, gfat-1, pipp-4P, fzr-1, let-526,
lin-59, Y59A8B.21, R148.3, par-1, Y43F8C.3, itsn-1, pcf-11, mca-3, pad-1, camt-1, T28B11.1, phkb-1, nep-2, egl-4, T28D6.5, toe-4, ubxn-3, unc-11, mbl-1, rpl-4, tub-2, zfp-1, K11D2.4, F28C1.3, tax-6,
unc-16, unc-10, eat-6, zag-1, sec-16A.1, nsf-1, R02F2.1, T04A8.7, npp-25, lin-41, jac-1, skn-1, zyg-8, unc-51, gpb-1, ptp-3, smap-1, let-711, twk-2, R04E5.8, dyn-1, aakg-1, Y41D4A.4, hpo-11, F07C6.4,
jip-1, acs-13, spk-1, csnk-1, C34F6.10, grk-2, T04C9.1, B0353.1, lfi-1, unc-18, tsn-1, Y50D7A.8, ret-1, rbc-1, hsp-1, sam-10, rho-1, nxf-1, ptpn-22, mtm-10, vps-50, pqn-20, Y51F10.3, daf-5, lin-14,
cyld-1, hda-4, B0198.3, larp-1, tsg-101, rbc-2, dgk-1, ima-3, unc-7, H11E01.3, ego-2, pkc-1, sma-9, scav-2, tmem-184, cnt-1, tbc-14, rimb-1, inpp-4B, rabx-5, pod-1, zfh-2, npp-9, slo-1, dnbp-1,
rskn-1, hxk-2, ida-1, unc-34, cebp-1, egl-10, aex-3, ntl-3, pifk-1A, C01F1.6, rab-1, lat-1, unc-53, max-2, M01B12.4, gly-7, exc-7, vbh-1, B0546.3, trp-2, ceh-14, nkb-1, K10C3.4, Y39A1A.22, unc-2
